Gene set: MP_ABSENT_TIBIA
Species: Mus musculus
Database: MSigDB 2026.2.Mm, Mammalian Phenotype Ontology
Description: missing the medial and larger of the two bones of the lower leg
Exact source: MP:0002728

Members (7):
Rab23, Gli3, Shh, Cert1, Rspo2, Wdr19, Sp8
